# congenital myopathy

Organism: Mus musculus
Source: miEAA, MNDR mature

microRNAs (17):
- mmu-miR-103-3p
- mmu-miR-125a-5p
- mmu-miR-16-5p
- mmu-miR-17-5p
- mmu-miR-181b-5p
- mmu-miR-2137
- mmu-miR-23a-3p
- mmu-miR-23b-3p
- mmu-miR-27a-3p
- mmu-miR-27b-3p
- mmu-miR-290a-5p
- mmu-miR-290b-5p
- mmu-miR-3077-5p
- mmu-miR-328-5p
- mmu-miR-5130
- mmu-miR-762
- mmu-miR-873a-3p
